Organism: Bos taurus
Source: Gene Ontology annotations
Aspect: biological process
Evidence codes: IBA biological aspect of ancestor; IEA electronic annotation; ISS sequence or structural similarity

Genes annotated directly (4):
- C1QTNF12 (C1q and TNF related 12): involved in, IBA
- ERFE (erythroferrone): involved in, IBA
- GKAP1 (G kinase anchoring protein 1): involved in, ISS; IEA
- IGF2 (insulin like growth factor 2): involved in, IBA

Genes annotated directly: involved in, IEA (4):
- IRS1 (insulin receptor substrate 1)
- NR1H4 (nuclear receptor subfamily 1 group H member 4)
- SIRT1 (sirtuin 1)
- SORL1 (sortilin related receptor 1)

Further genes annotated to more specific terms (2):
CTSD, PTPN1

GO term: positive regulation of insulin receptor signaling pathway
Any process that increases the frequency, rate or extent of insulin receptor signaling.
Identifier: GO:0046628
Synonyms: positive regulation of insulin receptor signalling pathway; up regulation of insulin receptor signaling pathway; up-regulation of insulin receptor signaling pathway; upregulation of insulin receptor signaling pathway
Parent terms: is a positive regulation of signal transduction; is a regulation of insulin receptor signaling pathway; is a positive regulation of cellular response to insulin stimulus
Regulates: positively regulates insulin receptor signaling pathway
Child terms with annotated genes: insulin receptor recycling (3)
